# GO0045446 endothelial cell differentiation

Organism: Mus musculus
Source: miEAA, miRWalk GO mature

microRNAs (3):
- mmu-miR-124-3p
- mmu-miR-150-5p
- mmu-miR-181a-5p
